Organism: Homo sapiens
Source: Harmonizome dataset COSMIC Cell Line Gene Mutation Profiles
Set type: cell line
Association: gene-cell line associations by mutation of gene in cell line
Measurement: gene mutation by data aggregation

Genes (710):
CCR7 PCF11 CDHR1 LPA MIOS ANKRD30B BTBD8 STAC2 B2M FBXO40 FZD10 CYP3A7 MYBPC2 DCHS2 PAG1 PIP4K2C LHPP RIMS1 DNTTIP1 NADSYN1 ZFYVE16 IL4R OR10G8 SLC35F3 KIR2DL3
OR10H5 FBXO15 CRAT NADK OR4K5 KIAA0232 FAT4 MOB3C C2 CEMIP RBFOX1 AGO1 PCLO ZDHHC13 VCAN RTL3 COLGALT1 LIMS1 YBX3 UBR4 HCFC1 SNCAIP ZNF10 ABCC4 HYDIN
RELT GRIA2 PLEKHH2 THEMIS CHL1 SDC2 DEFB115 FLNA OR8D1 AHNAK FSTL5 PRLR TRPV4 NYNRIN SLC25A45 PLCB2 CCNK ZBTB17 ADGRG4 INVS NDUFS8 RFX5 DSCAM WBP2NL CD44
DNAH7 OR5M8 ILK LILRB1 BEND3 PCDHB15 RELB PHKA1 ADH4 AGAP3 ZYG11B CLK4 CD109 MLYCD PDE1C LRP1B INSM2 GRM4 AASS AMER1 DCAF8L1 CIITA GOLGA8B KIR2DL1 NYAP2
CCNA1 PRKX ICAM5 AKR1B15 CES1 CA2 STOX2 METTL4 KCNQ4 MFRP COL11A1 PRSS1 SPINK4 KIR3DL2 RFX4 NLRP14 CELA3A LAMA4 CCDC150 GTPBP3 HYCC2 P4HA3 DNAH8 EYA1 PCYT1B
TRPS1 ZPLD1 ROS1 SLC29A3 PMPCA TYMP NOS1 TMEM182 TRIM29 SYNE1 MYH10 RLN3 SEC14L6 ADCY3 HPS3 FKBP5 PRMT9 MYH2 PTK7 ALPK1 DSC3 FYN FAM180A IGSF10 PLXNC1
MARCHF10 ACTN1 B4GALNT2 ATG14 ITPRID1 RB1 OTOGL HOXA1 LRRIQ3 COL6A5 ZNF536 CS FOXA3 PLXNB2 ZMYND8 FAM3D OSTN COL6A1 GALNT4 KHK ZNF254 CAGE1 SLC9B1 MYH13 PCDHB2
RSPO2 PPP2R2C LECT2 CAPN3 NAMPTP1 ZNF705A TOMM22 CEP126 RAVER1 ASXL3 G3BP1 MYH1 SOCS2 MDH1 CAMK1 PLIN5 LIPI NR3C2 AMPH LRIF1 HTT ACACB REEP4 TNS3 ZNF462
ZNF584 BCOR OR10G2 GIGYF2 TMEM59 BAAT CDH19 MCM5 NUP205 SLC5A10 SPTBN2 CDC42BPB DNAH12 FLG ZNF366 TLCD4 CLNK LDLRAD1 MFAP1 NXPE1 HIPK4 DTHD1 SPEF2 PRR23C UGT3A2
OR4K2 STK26 TRIML1 PDE1A A2ML1 FAM47E H1-5 ZNF420 F8 SNRNP48 WDTC1 TTLL10 B3GNT8 ZNF701 MYH6 CSF2RB KLK6 PEX10 MYO7B CR1L SSB ATP13A5 ZDHHC17 DSP ZNF492
ACOX1 UPK1A ACSM2B CDH12 NLGN1 LHFPL4 KLHL12 KRTAP5-7 GRIN2A SLC25A37 PACSIN1 DCBLD1 PRDM2 NPHP4 ANK1 PLXNB1 LMBR1 PSMA3 STXBP3 SOSTDC1 FAM90A20 KLRC1 COL7A1 LONRF3 POLRMT
HNRNPCL1 SGO2 ZBED5 WWC3 LPIN3 DNAH17 OR6F1 UNC13A SHC4 SASH3 SCN3A WDFY3 CCDC38 NBEA KANK2 TBC1D10C PRTG GRAMD2A TOP2A TRIOBP CKAP4 DARS2 MEPCE PVALB GFAP
TMT1B TNXB ZCCHC13 HNRNPA1L2 TRIM25 MAGEC1 AKAP9 UGT2B15 ZYG11A OR8B12 MUC6 UBE3D ZC3H15 RTN1 SLC9A5 GNAT3 CEP95 LRP1 COL4A4 TTLL2 GET4 PCDHB12 MORC3 PAX8 SLC12A7
INTS10 SALL1 GSPT1 CGNL1 CENPT RSBN1 CLSPN PRDM11 CNTN3 USP30 REG1B CDH23 NAALADL1 DRC11 FAM135B UTP14C MAGEA12 OR4N4 POSTN KSR2 SBF1 PABIR2 SLC6A5 OR10J3 PAN3
LINGO1 EIF1AD SEL1L2 ABCA8 SCYL1 BRAF ACTL7B COL4A6 ALKBH6 RYR3 SLCO1C1 GLRA3 PLOD1 NUP210L SUCNR1 PSPC1 GNG13 IGSF5 KCNA6 QSOX2 MEGF8 NFKB2 IL1R2 MXRA5 RPTN
CNTNAP2 LIPG TRIM11 HEATR5B RYR1 LHX1 OR6Q1 BAHCC1 DNAH11 XDH COL4A5 FZR1 ZNF41 CPZ ADGRV1 P2RX4 CHST6 ARHGEF9 DCAF12L2 PLCB4 CCDC74B ZNF813 NLRP1 LRRC53 OC90
NUP37 GPR162 CAPN2 OSMR ITIH6 ZNF319 ABCA13 BOD1L1 ANKRD55 THSD7B FANCL HGD ALPP WDR83 FAM187A PRAMEF10 TBX1 LGI2 TRIM64C ZNF253 DNAH2 PAXBP1 CAPN1 CARD11 TMPRSS11E
PRPS1L1 NPS ARHGAP28 CETN1 LRP2 OR5AC2 SPAM1 MCF2 CSMD1 ZNF682 APC RPGR MACC1 TUBB3 PKHD1L1 SEMA3A CLEC4D FEZ1 FAT2 ADGRE2 BRINP2 CRYGN SAE1 OR4A16 DSE
LIMCH1 DHCR7 CFAP53 OR2L13 MED15 LAMB4 TENM4 FMO6P ENPEP TAF9B MUC4 PPP1R9A WDR7 SF3B1 NOP56 RIPPLY1 CHRM2 DVL2 RECQL5 AOAH MROH2A VNN2 CNTNAP3 RARS2 HTR2B
DAZL CEP57 CSPG4 SERPINA5 CSMD3 LTA TRIM72 SFMBT1 FUT9 ATP5F1A ITGA4 FARP2 RGS3 DMTN SLC25A30 LIPH DMD FRAS1 CENPU CCDC89 SMPD4 AK7 KIAA1210 CSRP1 SETD5
OR5AS1 NOS3 PRKCG ACSBG1 RPSA ARHGEF4 PREP MON2 HERC6 COL11A2 ATXN3L STEAP2 OR4C3 PANX2 IDS CLASRP PPP1R3A MAP7D2 LEPR NCOR1 ANKRD36 PIGO OR5A1 H2AC1 DNAJC5B
KBTBD8 PRB2 SGF29 OR14A16 OR5H15 BEX5 NKAP NAV2 DYTN ATCAY CTNNA1 ZFHX4 ANKRD34B DISP3 H2AC20 RIBC1 FARS2 SLCO5A1 PSMD7 KIAA1671 FAM234B APBA1 CNKSR2 STEAP3 TTN
PTPRN2 ZC3H3 PLEKHG5 ZNF208 TDRD12 SHISA6 AP1M2 RGS6 RDH14 KIRREL1 ZFAT DCDC2 SOD1 MOGAT3 EPB41L4A RFWD3 CALR3 DOP1A KERA WNK3 PCDHGA4 AKAP14 TASP1 PXDNL ATP1A2
ARAP1 HPR SCN10A C8A ADCY1 NPC1 TRIM67 GREB1 DHX35 NNT ALMS1 B3GLCT RIMS2 PLCB1 DLG3 ANO3 PABPC1L FLOT2 MEGF10 DOCK4 GSAP VPS53 CABP1 PRSS36 RPS3A
OR4K14 MUC16 MICAL2 ZNF91 KIF16B SYT7 RUVBL2 ZNG1C TRADD DMWD SATB2 FBN2 FLNB ZNF516 ADGRG5 KLHL1 NIPBL GCOM1 TYW1 SYT13 MATN1 TSPAN8 PCDH12 ATG9B USP5
MAP3K8 NBPF3 GARIN3 MLANA CHRD DENND3 THOC1 SLC6A19 STK39 TRIM42 CAPNS2 CACNA2D1 NUBP2 CFTR CACNA1E CREB3L3 CDC27 A1CF METTL9 NLRP8 ATP6V1H IDH1 MAPK6 PDGFRA SNTG2
CENPH SIRPD OBSCN NBEAL2 LIG3 PRKAG2 NHS EEF1AKMT1 PODXL2 DGCR8 HNRNPM LMOD1 ANKFY1 KDM3A PTPRT MUC5B SPZ1 NIPSNAP3B MYO7A TNC TRIM71 ADGRF4 OR10A5 RNF113A LMTK3
UNC45B VWDE LRRC30 RDH16 PRB4 KMT2D NUDT19 MUC5AC BRWD3 CHD2 CROCC ZFC3H1 SIPA1L2 MYO9B MYO16 PREX2 MACROD2 ZNF557 TAFA1 PPP1R16B GIMAP8 MAN2B2 SLC4A10 NDST4 KMT2A
FAM135A MYCBP2 ZNHIT2 SPHK2 CSMD2 RELN OR4C16 KALRN PRKAR2B DNAH5

Gene set: HS939-T
